Gene set: positive regulation of nucleocytoplasmic transport
Species: Homo sapiens
Database: Harmonizome dataset GO Biological Process Annotations 2023
Description: Any process that activates or increases the frequency, rate or extent of the directed movement of substances between the nucleus and the cytoplasm. (Gene Ontology, GO_0046824)
Link: http://amigo.geneontology.org/amigo/term/GO_0046824
Set type: biological process
Association: gene-biological process associations from curated gene annotations
Measurement: association by literature curation

Genes (45):
CDH1, YWHAE, ANP32B, IFNG, CPSF6, ZIC1, NCBP2, BAG3, PIK3R2, CHP2, NRDE2, ZC3H12A, DHX9, RAPGEF3, HCLS1, TPR, EP300, RAN, TRIM28, EFCAB7, SMAD3, PSEN1, KHDRBS1, HDAC3, TGFB1,
ZPR1, GSK3B, IL1B, HYAL2, PIK3R1, ECT2, PRKCD, IPO5, FLNA, JUP, SIRT6, GAS6, DMAP1, CAMK1, RBM22, UBR5, EMD, NEDD4, MAVS, XPO4
